Organism: Homo sapiens
Source: Harmonizome dataset NURSA Protein Complexes
Set type: protein complex
Association: protein-protein complex associations by identification of protein in complex recovered using IP-MS
Measurement: protein complex by immuno-precipitation followed by mass spectrometry

Genes (42):
ACTG2, ARMC3, DCD, DDX39A, DSG1, DSP, EEF1A1, EEF1A2, EIF4A1, EIF4A2, GTF2I, HSP90AA1, HSP90AB1, HSPA1B, HSPA1L, HSPA2, HSPA5, HSPA6, HSPA8, IFT172, LMNA, MAD1L1, MATR3, MINK1, NDRG1,
NKAIN3, PCBP1, PCBP2, RFC4, RUVBL2, TCEA1, TOP2A, TRIP13, TUBA3E, TUBB, TUBB2A, TUBB4B, TUBB6, TUBB7P, UBQLN1, UBQLN4, VIM

Gene set: EPI-1609-1 (PTPN11)
